# positive regulation of humoral immune response (GO:0002922)

Organism: Homo sapiens
Source: miEAA, GO Annotations indirect mature

microRNAs (6):
- hsa-miR-18a-5p
- hsa-miR-199a-5p
- hsa-miR-21-5p
- hsa-let-7a-5p
- hsa-miR-7-5p
- hsa-miR-335-5p
